Organism: Saccharomyces cerevisiae S288C
Source: Alliance of Genome Resources disease annotations
Evidence codes: IEA electronic annotation

Associated genes (3):
- CYS4 (cystathionine beta-synthase CYS4): marker via orthology, IEA based on Cbs (Rno)
- MHT1 (S-adenosylmethionine-homocysteine S-methyltransferase MHT1): marker via orthology, IEA based on Mtr (Rno)
- COF1 (cofilin): marker via orthology, IEA based on Cfl1 (Rno)

Further genes annotated to more specific terms (2):
- TSA1 (thioredoxin peroxidase TSA1)
- TSA2 (thioredoxin peroxidase TSA2)

Disease: vitamin B12 deficiency
A vitamin metabolic disorder that results from low blood levels of vitamin B12.
Identifier: DOID:0050731
Synonyms: cobalamin deficiency; hypocobalaminemia; vitamin B12 deficiencies
Parent terms: is a vitamin metabolic disorder; is a Vitamin B Deficiency
Child terms with annotated genes: methylmalonic aciduria and homocystinuria type cblC (2)
